Phenotype: Increased circulating chylomicron concentration
Species: Homo sapiens
Database: Human Phenotype Ontology gene annotations
Description: Increased plasma concentrations of chylomicrons, the large lipid droplet (up to 100 mm in diameter) of reprocessed lipid synthesized in epithelial cells of the small intestine and containing triacylglycerols, cholesterol esters, and several apolipoproteins.
Identifier: HP:0012238
Synonyms: Hyperchylomicronemia; Increased chylomicrons; Increased circulating chylomicron levels
Parent terms: is a Hyperlipoproteinemia; is a Abnormal chylomicron concentration

Genes with this phenotype in their diseases (4):
- APOA5 (apolipoprotein A5): hyperlipoproteinemia type V (OMIM:144650)
- APOC2 (apolipoprotein C2): familial apolipoprotein C-II deficiency (OMIM:207750, 10/10)
- GPIHBP1 (glycosylphosphatidylinositol anchored high density lipoprotein binding protein 1): hyperlipoproteinemia, type 1D (OMIM:615947, 3/3)
- LPL (lipoprotein lipase): familial lipoprotein lipase deficiency (OMIM:238600)
